HEYL (hes related family bHLH transcription factor with YRPW motif like)
Homo sapiens, ChEA3 tissue library, liver

Content: genes co-expressed with the factor in samples of this tissue

Co-expressed genes (300):
PRELP, MGP, LAMC3, IGFBP7, SFRP4, AEBP1, PODN, CCDC3, STMN2, BGN, LTBP4, SOD3, LRRC32, THY1, ASPN, PDLIM3, NFASC, FOXS1, FNDC1, SEMA5B, IL34, ADAMTSL2, ISLR, PLXDC1, ADAMTS10,
MYH11, PLVAP, COL15A1, DIPK2B, DEPP1, ACTA2, TMEM204, SMOC2, COLEC11, FAM78B, THBS2, GEM, TMEM119, ELN, SGCA, SPARCL1, IRAG1, EPHA3, SPRY1, C1QTNF5, CCL21, FGFR2, SFRP5, PHLDB1, ENG,
RGS11, NOTCH4, TAFA5, LTBP3, LZTS1, CCDC102B, OGN, PLPP1, COL14A1, JAM2, HNF1B, RCAN2, APOLD1, ANTXR1, SYNPO2, WNK2, COMP, RHOB, OLFML2B, CTSK, HIP1, DCLK2, CACNA1C, SNAP25, DCDC2,
CRIP2, GPR4, C11orf96, ITGBL1, PTP4A3, GJA4, CPNE2, NEURL1B, NOTCH3, RERG, FBLN5, ANGPTL2, PMEPA1, ADGRF5, DLL4, MROH5, LINGO1, SYNDIG1, PLXNB3, LHFPL6, CD74, FIBIN, GABBR1, ADGRA2, CCL19,
TRIM8, MTMR9LP, DAB2IP, COL10A1, WDR91, EXOC3L1, VASH1, TTLL3, CRMP1, SYNPO, ENTPD1, NGFR, ERICH5, AC009014.3, PKHD1, CCL2, TP53I11, PLA2G5, TMEM132E, PCDH12, SSC5D, DPT, RASSF4, PPP1R12B, TPPP3,
GPBAR1, GRID1, FXYD6, CIMAP1B, PLAC9, FBXW4, NAV3, U82695.9, FLT4, TNFAIP2, TNFRSF25, HLA-DRA, MZF1, GLI1, RP11-481H12.1, TNFSF12, TYMP, IDUA, SEMA3G, PDCD1, C1QTNF1, PTGDS, MAMLD1, ATN1, SOBP,
POGZ, ANO8, STRA8, COX4I2, HLA-DPA1, ARRDC2, ARHGEF17, IRF2BP2, EFCC1, CXCL6, GGTLC1, HLA-DPB1, TLE5, ARNT2, OMD, CYGB, CYS1, SCTR, MMP23B, BICC1, DUSP8, C1QTNF7, CHST1, NPEPL1, SLC27A1,
DTX3, TMEM63A, PCDHB15, CX3CL1, CLEC11A, GPC4, LAMA2, ADCY4, CARNS1, INHBB, CTD-2575K13.6, MMP11, NR2F2, UTF1, KLHL29, ZMIZ2, SMARCD3, LCNL1, PLXDC2, ARHGAP1, QTRT1, RUSC2, LENG8, NRIP2, PALD1,
CASKIN2, TSHZ2, FMNL3, DNASE2B, TMSB4XP1, GTF2IP1, RAMP2, GPIHBP1, LY6H, DOCK6, TNS2, MXRA5, SLCO3A1, NPIPB5, CCDC40, SUCNR1, LEF1, DLGAP4, CHST15, MAPK11, MEGF6, A4GNT, PLEKHA4, IL7R, TYK2,
ARL8A, TRBV4-1, KCNS3, RAB11B, WDR13, TNFRSF14, STING1, SLCO2A1, SLC4A3, OR7E154P, MATCAP1, AC255361.1, FGFR3, LGALS9, SMAD6, HLA-DOA, CALHM2, CDC42EP1, MBD6, DNM1, ZNF467, TMEM130, HIGD1B, KRTAP5-5, DENND6B,
SLC16A8, RBPMS, MAP6, KANK2, EMILIN1, CYYR1, GRID2IP, KRTAP5-1, GAL3ST4, PLXNB2, WFDC1, FAM180A, GGT5, VAMP2, CLIC6, COL11A2, FAM133CP, ROBO3, ARHGEF15, TMEM184A, SOX18, C7, CHSY1, APP, ADCY5,
DMP1, AQP1, AC079741.2, CADPS, GATD1, GALNT18, DNAJC22, ADGRB3, PACS2, GARRE1, TTYH1, IFITM5, RP11-304F15.5, BCAS2P1, TMEM273, OR52B3P, HES4, SPACA5, RARA, RP11-700P18.2, MCF2L, RP11-585F1.8, SPRY4, USHBP1, RTN4RL1
